Relations of Homo sapiens ASPHD1 in curated interaction databases, through Pathway Commons

ASPHD1 interacts with FBXO7 (BioGRID) [PMID 27503909]; HNRNPH1 (BioGRID) [PMID 26760575]; POMP (BioGRID) [PMID 33961781]; SOST (BioGRID) [PMID 22206666]; TSHR (IntAct/BioGRID) [PMID 28298427].